developmentreview
Homo sapiens, Harmonizome dataset GeneRIF Biological Term Annotations

Set type: biological term
Association: gene-biological term associations from literature-supported statements describing functions of genes
Measurement: association by literature curation

Genes (16):
BCL6 CAV1 CTNNB1 GHRH GPR3 IGF1 IGF1R MIR17HG PKD2 PLA2G2A TLR2 TLR4 TLR9 WT1 XRCC1 ZNF366
